ZNF597 (zinc finger protein 597)
Homo sapiens, ChEA3 tissue library, endocrine glands

Content: genes co-expressed with the factor in samples of this tissue

Co-expressed genes (300):
ZKSCAN8P1, ZNF30, PPP1R8, FUBP3, VTI1BP1, TM9SF3, TDRD7, ZNF34, CASC3, CSDE1, MSANTD3-TMEFF1, EWSR1, ZBTB49, CCDC47, GOLGA5, REM1, RP11-366M4.11, MAP4K3, CAST, RAB2A, ING4, EVC2, GLIS1, PPP3CB, C1orf87,
CRYZ, THRAP3, MBD2, MSTO2P, AIFM2, RAP1A, ARPP21, EFNA3, SPATA9, SPINK5, CCNG1, PCDH19, TMEM59, FLNC, DCAF6, TENT2, CATSPER3, ALKBH2, AURKC, CANX, MAP7D1, MARK4, ARPC4-TTLL3, AIMP1, HNRNPUL2-BSCL2,
BIVM-ERCC5, KLHL12, TTC13, TRAPPC13, ABLIM2, BAIAP2L2, AHRR, ZNF25, RMP64, TGFBRAP1, CTD-2027I19.2, HNRNPDL, CRHR2, USP47, HSPA4, AC002310.11, GLI1, METTL4, MYH15, PROC, PTPRA, CMTR1, CYP3A7-CYP3A51P, DDX23, RP11-443P15.2,
RAB14, SBK3, TMCC1, CNOT3, FANCE, RASGEF1C, PEX14, THPO, SF3B2, THSD7B, CTC-260E6.2, FBXL5, DARS2, ART5, KEAP1, KCTD15, WDR38, MAT2B, ATP6V1E2, ALDH3A1, YBX3, HS3ST6, RP11-296A16.1, RP5-874C20.8, SH2D4B,
TNNT1, TBCE, CUTC, VIP, DBX2, BFSP1, FIP1L1, PES1, CFAP61, MYL2, BATF2, CTD-2026G22.1, ZFP91-CNTF, MMP27, DNAJA2, CDV3, RP3-369A17.6, SEPTIN10, TNNT3, SLN, TECTA, RASL10A, PMF1-BGLAP, ASGR2, SLC9A8,
GSK3B, STK16, AP3B1, AAMP, SMARCA5, MSH2, MACO1, ZNF229, C9orf43, GORASP2, TRMT1L, RGS7, NLRX1, TRDN, TNNI2, ADA, XPNPEP2, RPL7AP28, SSRP1, OPN4, ODAM, BEND5, TRPC4AP, MTCH2, TAS2R14,
TSKS, RAD21L1, CHD4, SPMIP6, LAYN, CAP2, SMYD5, RBM11, GEMIN5, SART3, MSL3, AMPD1, USP25, SLC35D2, CNTN3, IL18RAP, BAG3, HERC5, MACROH2A1, JAKMIP1, MIOS, RIBC1, SELENOV, AKAP8, SEL1L2,
LARP4P, TULP2, SLC5A11, ANKDD1B, ASIP, CALCOCO1, THRAP3P1, SPEF1, UPF2, RPTOR, PACSIN2, SEC23IP, JRKL, DHRS7C, ALKBH8, CNOT6, GAL3ST1, RPS16, CES1P1, LSM14B, ATP6V0C, TFCP2, CCDC9, BCL9, PRRG2,
DPF3, MARK2, SMARCC1, HERC6, RP11-169K16.8, RRM2B, DROSHA, ACTN2, MAP3K7, U2SURP, VAV2, TMEM87A, EIF1, SLC6A12, USO1, STYK1, RP1-130H16.18, DDX47, ZNF182, MTHFSD, USP39, MTRR, KATNB1, PARD6A, KCNE2,
PKD2, LRPPRC, ERC2, CATSPERE, SLC26A9, VASP, ZNF446, TMEM81, RAPGEFL1, FHL3, IRX6, ZDHHC1, TLE6, CACNG6, ANGPTL8, TTLL10, SERPINF2, SMTNL1, COP1, HYI, RP11-578F21.6, CRACDL, GLS2, ZHX1-C8orf76, ARFIP2,
SH2D2A, MMP17, DDRGK1, PPP1R3F, PDE1A, KDM1B, MBIP, FUS, EIF4G1, RTF2, TP53INP1, TMEM43, RNF145, CTNNAL1, DNAJC13, MEN1, ZFP69B, NUBP1, KHDRBS1, UNC45B, SLC2A9, PHOSPHO2, PHTF1, NEMP2, VIT,
MAPKAPK3, ZNF510, TRIM63, USP40, MSRA, NPAS1, CD1D, PARN, CPSF7, GTF3C3, TMEM25, CAVIN4, RALGAPB, CHST10, ABL1, IFT54, MCCC2, RAB22A, GSTM1, CNTROB, ELAVL4, OBSCN-AS1, ZNF777, DDX54, RBM34
